ZXDC (ZXD family zinc finger C) (part 2 of 2)
Homo sapiens, GTRD 20.06

Method: at least one ChIP-seq meta-cluster of the factor in the promoter, -1000 to +100 bp from the transcription start site

Bound genes, continued:
IQSEC1, IREB2, IRF2BP2, IRF2BPL, IRF9, IRS1, ISG20, ISLR2, IST1, ITFG2-AS1, ITGA3, ITGAE, ITGAV, ITGB1, ITGB1-DT, ITGB1BP1, ITGB3BP, ITGB5, ITPKB, ITPR1, ITPR1-DT, ITPR2, IVNS1ABP, JADE1, JMJD1C,
JMJD4, JMJD6, JOSD1, JOSD2, JPT1, JPX, JRK, JRKL, JUNB, JUND, JUP, KANSL1L, KANSL2, KANSL3, KANTR, KAT2B, KAT6A, KAT6B, KAT7, KBTBD4, KBTBD6, KBTBD6-DT, KCNG3, KCNIP2, KCNIP2-AS1,
KCNJ11, KCNJ13, KCNK1, KCTD10, KCTD15, KCTD5, KCTD9, KDM1A, KDM3A, KDM3B, KDM5A, KDM5B, KDM5C, KDM6B, KDSR, KEAP1, KGD4, KHDRBS1, KIAA0825, KIAA1143, KIAA1217, KIF15, KIF16B, KIF20B, KIF23,
KIF23-AS1, KIF27, KIF2C, KIF3B, KIFAP3, KITLG, KLC1, KLF3, KLHDC10, KLHDC3, KLHDC9, KLHL20, KLHL9, KLK6, KLRG1, KLRG2, KMT2C, KMT2E, KMT5B, KNTC1, KPNA2, KPNA4, KPNA7, KPNB1, KPNB1-DT,
KRABD2, KRI1, KRR1, KRT15, KRT18, KRT18P46, KRT19, KRT23, KRT7, KRT7-AS, KRT8, KRT80, KRTAP3-1, KRTCAP2, KTI12, KYAT1, LACC1, LACTB, LACTB2, LAMTOR2, LAMTOR3, LAMTOR5, LAMTOR5-AS1, LANCL1, LARP1,
LARP7, LARS2, LAS1L, LBHD1, LCEP1, LDAH, LDB1, LDHA, LDHD, LDLR, LDLRAD4, LEMD3, LEO1, LFNG, LGALS3BP, LGALS8, LGI1, LHFPL4, LIMA1, LIMD1, LIMS1, LIN37, LIN54, LIN7C, LINC00052,
LINC00160, LINC00216, LINC00240, LINC00339, LINC00365, LINC00471, LINC00536, LINC00680, LINC00879, LINC00885, LINC00886, LINC00898, LINC00901, LINC00910, LINC00957, LINC01011, LINC01016, LINC01056, LINC01132, LINC01275, LINC01342, LINC01431, LINC01465, LINC01484, LINC01508,
LINC01550, LINC01569, LINC01607, LINC01623, LINC01635, LINC01730, LINC01767, LINC01775, LINC01778, LINC01843, LINC01844, LINC01978, LINC02015, LINC02026, LINC02093, LINC02098, LINC02130, LINC02205, LINC02236, LINC02243, LINC02268, LINC02288, LINC02293, LINC02303, LINC02324,
LINC02343, LINC02454, LINC02464, LINC02518, LINC02532, LINC02611, LINC02615, LINC02620, LINC02652, LINC02747, LINC02777, LINC02862, LINC02868, LINC02889, LINC02901, LINC02950, LINC02985, LINC03009, LINC03013, LIPH, LITAF, LIX1L-AS1, LLGL2, LLPH, LLPH-DT,
LMBR1, LMBRD1, LMCD1, LMNA, LMX1B, LMX1B-DT, LNCATV, LNPEP, LNX1, LNX2, LOC100129554, LOC100130612, LOC100130801, LOC100507250, LOC100652758, LOC100996437, LOC100996660, LOC101927609, LOC101927702, LOC101928053, LOC101929408, LOC101929566, LOC101929698, LOC105369147, LOC105369167,
LOC105369728, LOC105369885, LOC105370777, LOC105371956, LOC105372295, LOC105372710, LOC105372988, LOC105373888, LOC105377329, LOC105379109, LOC107986951, LOC124900192, LOC124900229, LOC124900275, LOC124900339, LOC124900414, LOC124901355, LOC124901990, LOC124902280, LOC124902769, LOC124903031, LOC124903629, LOC124903956, LOC124904048, LOC124904154,
LOC124904890, LOC124905119, LOC124909376, LOC127814295, LOC388282, LOC645967, LOC646012, LOC730668, LOH12CR2, LPAR6, LPCAT4, LPIN1, LPP, LPXN, LRATD2, LRCH4, LRIF1, LRIG1, LRIG2, LRIG3, LRP10, LRP12, LRP4-AS1, LRP6, LRRC1,
LRRC37A5P, LRRC40, LRRC41, LRRC42, LRRC46, LRRC4C, LRRC59, LRRC8A, LRRC8E, LRRFIP2, LRRTM3, LRSAM1, LSG1, LSM1, LSM5, LSM6, LSM8, LTBP1, LTBP3, LTBP4, LTBR, LTV1, LUCAT1, LURAP1L-AS1, LY6D,
LY6E, LYPD1, LYPD3, LYPD6, LYRM7, LYSMD1, LZTFL1, M6PR, MAB21L3, MACC1, MACROD1, MAGED1, MAGED2, MAGEF1, MAGI1, MAGT1, MAIP1, MALAT1, MALL, MALRD1, MALSU1, MAML3, MAN1A2, MAN2C1, MANBAL,
MAOA, MAP1LC3B, MAP2K3, MAP3K11, MAP3K13, MAP3K20, MAP3K7, MAPK10, MAPK14, MAPK1IP1L, MAPK6, MAPK6-DT, MAPK8, MAPKAP1, MAPKBP1, MARCHF10, MARCHF10-DT, MARCHF7, MARK2P19, MARVELD2, MAST4, MASTL, MATR3, MAZ, MB,
MBD2, MBIP, MBLAC1, MBOAT7, MBTD1, MBTPS2, MCAT, MCCC1, MCCC2, MCEE, MCF2L, MCF2L2, MCL1, MCM10, MCM2, MCM3AP, MCM4, MCM7, MCM8-AS1, MCOLN1, MCRIP2, MCRS1, MCTS1, MDC1, MDH1,
MDH2, MDM2, MDM4, MDN1, MDP1, MEA1, MECR, MED10, MED13, MED16, MED18, MED20, MED22, MED23, MED29, MED4, MED6, MEF2A, MEF2C-AS1, MEF2D, MEIG1, MEIS1, MEIS2, MEMO1, MEMO1P4,
MESP1, MEST, MET, METAP1, METTL1, METTL13, METTL15, METTL16, METTL17, METTL18, METTL23, METTL25, METTL26, METTL2A, METTL2B, METTL3, METTL6, METTL9, MEX3B, MFAP1, MFAP3, MFAP4, MFN1, MFSD1, MFSD12,
MFSD6, MFSD8, MGAT4A, MGAT5, MGP, MGRN1, MGST1, MGST3, MIA3, MIATNB, MICAL3, MICB, MICOS10, MICOS10-DT, MICU1, MICU2, MIDEAS, MIDN, MIGA1, MINCR, MINDY1, MINDY3, MIOS, MIPEP, MIPEPP3,
MIR1251, MIR1273C, MIR1302-3, MIR153-1, MIR1538, MIR211, MIR2113HG, MIR3124, MIR3143, MIR3178, MIR3188, MIR3189, MIR3622B, MIR3646, MIR365A, MIR3678, MIR375, MIR3912, MIR3928, MIR3935, MIR4251, MIR4259, MIR4328, MIR4470, MIR4512,
MIR4513, MIR4530, MIR4638, MIR4669, MIR4675, MIR4708, MIR4716, MIR4795, MIR5087, MIR5091, MIR5093, MIR5188, MIR548AW, MIR548X2, MIR550A1, MIR550A2, MIR550B1, MIR550B2, MIR5684, MIR5695, MIR5700, MIR5707, MIR5708, MIR618, MIR635,
MIR6775, MIR6811, MIR7-3, MIR7-3HG, MIR759, MIR8059, MIR9-1HG, MIR9-3HG, MIR99AHG, MIRLET7I, MIS12, MISFA, MISP, MITD1, MIX23, MKRN1, MKRN2, MKS1, MLEC, MLH1, MLKL, MLLT3, MLPH, MMADHC, MME,
MMP16, MMS22L, MMUT, MNAT1, MNT, MOB4, MORC2, MORC3, MORF4L2, MORN2, MOV10, MPHOSPH10, MPHOSPH9, MPIG6B, MPLKIP, MPND, MPZL2, MRE11, MREG, MRI1, MRM1, MRM3, MRPL1, MRPL10, MRPL12,
MRPL16, MRPL19, MRPL20-AS1, MRPL21, MRPL24, MRPL28, MRPL3, MRPL30, MRPL33, MRPL34, MRPL36, MRPL38, MRPL39, MRPL40, MRPL44, MRPL45, MRPL46, MRPL48, MRPL49, MRPL50, MRPL51, MRPL53, MRPL57, MRPL58, MRPS10,
MRPS14, MRPS15, MRPS16, MRPS18C, MRPS21, MRPS23, MRPS27, MRPS28, MRPS30, MRPS30-DT, MRPS31, MRPS31P5, MRPS33, MRS2, MSANTD3, MSRB2, MST1R, MSTO1, MSX2, MT1F, MT2A, MTA1, MTA2, MTERF1, MTERF2,
MTERF4, MTF1, MTF2, MTFR2, MTG2, MTHFD2, MTHFD2L, MTHFR, MTIF2, MTMR11, MTMR12, MTMR14, MTMR4, MTND2P23, MTPAP, MTPN, MTRFR, MTRR, MTUS1, MUC5B, MUS81, MVB12A, MXD1, MYC, MYCBP2,
MYD88, MYEOV, MYL12-AS1, MYL12B, MYL6, MYL6B, MYL6B-AS1, MYLK, MYNN, MYO16, MYO6, MYO9B, MYOF, MYPOP, MZF1, MZT2A, MZT2B, NAA20, NAA35, NAALADL2, NAB2, NABP1, NABP2, NACA, NACA4P,
NADK, NADK2, NADSYN1, NAGA, NAGK, NAMPT, NAMPT-AS1, NANP, NAPA, NAPRT, NAT10, NAT9, NAV2, NAV2-AS3, NBAS, NBN, NBPF11, NBPF12, NBR2, NCAM2, NCAPD2, NCAPG, NCBP1, NCBP2, NCBP2AS2,
NCBP3, NCEH1, NCF4-AS1, NCKAP5-AS2, NCOA3, NCOA4, NCOR2, NCSTN, NDRG1, NDUFA12, NDUFA13, NDUFA3, NDUFA5, NDUFA6, NDUFA6-DT, NDUFAF1, NDUFAF4, NDUFAF5, NDUFAF7, NDUFB3, NDUFB7, NDUFB9, NDUFC2, NDUFC2-KCTD14, NDUFS2,
NDUFS3, NDUFS4, NDUFS7, NDUFV2-AS1, NEAT1, NEBL, NECAP1, NECAP2, NEDD4, NELFE, NEMF, NEMP1, NEO1, NET1, NEU1, NEURL2, NF2, NFAT5, NFATC2, NFATC4, NFE2L2, NFKB1, NFKBIA, NFKBIZ, NFXL1,
NFYB, NFYC, NGDN, NGEF, NGLY1, NHLRC3, NHP2, NHS, NIBAN2, NIF3L1, NIFK, NIP7, NIPSNAP1, NKAIN1, NKAP, NKAPP1, NKILA, NKTR, NKX2-1, NLGN2, NLRC5, NMD3, NME1, NME1-NME2, NME6,
NMI, NMRAL1, NMT1, NOL10, NOL11, NOL7, NOL9, NOLC1, NONO, NOP16, NORAD, NOSIP, NOXA1, NPAT, NPM1, NQO1, NQO1-DT, NQO2, NR1D1, NR1H2, NR1H3, NR2C1, NR2C2AP, NR2F2, NR4A2,
NRAD1, NRAS, NRBF2, NRBP1, NRCAM, NRDC, NRIP1, NRP1, NRXN3, NSA2, NSDHL, NSG2, NSL1, NSMCE1, NSMCE2, NSUN3, NSUN4, NSUN5, NSUN6, NSUN7, NT5DC3, NTM-AS3, NTN1, NUAK2, NUBPL,
NUCLEOLIN, NUDCD3, NUDT12, NUDT16, NUDT16-DT, NUDT5, NUDT8, NUDT9, NUF2, NUFIP1, NUMA1, NUMBL, NUP107, NUP133, NUP42, NUP43, NUP54, NUP58, NUP62CL, NUP85, NUS1, NUSAP1, NVL, NXNL2, OAT,
OBSL1, OCIAD1, OCLN, ODAD4, OFD1, OGA, OGFOD2, OGG1, OGT, OIP5, OLA1, OLMALINC, OMA1, ONECUT1, OPA1, OPA3, OR7E14P, ORAI3, ORC3, OSBPL10, OSBPL1A, OSBPL8, OSCAR, OSGEPL1, OSGEPL1-AS1,
OTUD3, OTUD6B, OTUD6B-AS1, OTUD7B, OVOL1, OVOL1-AS1, OVOL2, OXA1L, OXA1L-DT, OXLD1, OXR1, OXSM, OXSR1, P2RY6, P4HA1, P4HTM, PA2G4, PAAF1, PABPC4L, PABPN1, PACS1, PACSIN1, PAF1, PAFAH2, PAK1,
PAK1IP1, PAK4, PAK5, PALB2, PALM2, PAM, PANK1, PARD3, PARD6G, PARK7, PARL, PARN, PARP2, PARP4, PARP6, PATJ, PATZ1, PAXBP1, PAXIP1, PBK, PBX1, PBX1-AS1, PC, PCAT19, PCBP1,
PCBP1-AS1, PCBP2, PCBP3, PCCA, PCDH1, PCDH9, PCDHB9, PCDHGC3, PCED1B, PCED1B-AS1, PCF11, PCGEM1, PCLAF, PCLO, PCNX3, PDCD11, PDCD5, PDCD6, PDCL, PDCL3, PDE6D, PDE8A, PDF, PDGFB, PDK2,
PDSS1, PDSS2, PDXDC1, PDXK, PDZD2, PDZK1, PEBP1, PEMT, PER2, PEX1, PEX12, PEX13, PEX14, PEX16, PEX19, PEX2, PEX3, PEX39, PEX7, PFDN4, PFDN4P1, PFKFB2, PFKFB3, PFKFB3-AS1, PFKM,
PFN2, PGAP4, PGBD2, PGBD4, PHACTR4, PHF14, PHF21A, PHF5A, PHIP, PHKA2, PHLDB2, PHYH, PI4K2A, PI4K2B, PI4KA, PIAS3, PIAS4, PIBF1, PICALM, PIGC, PIGG, PIGL, PIGM, PIGO, PIH1D1,
PIK3C2G, PIK3CA, PIK3CA-DT, PIK3R1, PIK3R3, PIKFYVE, PIM1, PIMREG, PIN4, PINX1, PIP4P2, PIP5K1B, PIR, PITPNM1, PITPNM2, PIWIL2, PJVK, PKD1L2, PKHD1L1, PKM, PKP2, PKP3, PKP4, PKP4-AS1, PLA2G15,
PLA2G4B, PLA2G4E-AS1, PLAC1, PLCB4, PLD1, PLD3, PLEC, PLEKHA3, PLEKHA6, PLEKHA8, PLEKHB1, PLEKHF2, PLEKHG2, PLEKHH3, PLEKHM3, PLK1, PLK2, PLK3, PLK4, PLOD2, PLPP3, PLPP6, PLSCR1, PLXDC1, PLXNB1,
PLXNB2, PMEPA1, PML, PMPCB, PMS2, PNKD, PNN, PNO1, PNP, PNPLA8, PNPO, PNPT1, PNRC1, PNRC2, POC1B-GALNT4, POF1B, POFUT3, POGZ, POLA1, POLD3, POLD4, POLDIP2, POLDIP3, POLE3, POLG,
POLG-DT, POLG2, POLI, POLQ, POLR1A, POLR1B, POLR1F, POLR1H, POLR1HASP, POLR2B, POLR2G, POLR2J3-UPK3BL2, POLR2J4, POLR2K, POLR2M, POLR3A, POLR3B, POLR3C, POLR3F, POLR3K, POP4, POP7, POR, POT1, POU2F3,
PPCDC, PPFIA3, PPFIBP2, PPHLN1, PPIG, PPIH, PPIL3, PPIP5K2, PPM1A, PPM1G, PPM1H, PPM1J, PPM1L, PPP1CC, PPP1R12B, PPP1R12C, PPP1R14B, PPP1R14B-AS1, PPP1R15A, PPP1R1C, PPP1R21, PPP1R26, PPP1R35, PPP1R37, PPP1R3D,
PPP1R9B, PPP2R1A, PPP2R3A, PPP2R3C, PPP2R5B, PPP2R5C, PPP2R5E, PPP3CB, PPP3CB-AS1, PPP3R1, PPP4R3A, PPP4R3B, PPP4R3B-DT, PPP6C, PPP6R1, PPP6R3, PPWD1, PRADC1, PRC1, PRCP, PRDX1, PRDX5, PRECSIT, PRELP, PRICKLE3,
PRIM2, PRKAB1, PRKAB1-AS1, PRKAB2, PRKCD, PRKCE, PRKCH, PRKDC, PRKG1-AS1, PRKRA, PRKRIP1, PRLR, PRMT1, PRMT5, PRMT5-DT, PRMT6, PRMT7, PROM2, PRORP, PRORSD1P, PROSER1, PROSER2, PROSER2-AS1, PRPF18, PRPF38B,
PRPF40B, PRPF6, PRPSAP1, PRR14, PRR14L, PRR15L, PRRC2A, PRRC2C, PRRG2, PRRT1B, PRRT2, PRSS22, PRSS23, PRSS27, PRTFDC1, PSCA, PSD2-AS1, PSEN1, PSIP1, PSMA1, PSMA3, PSMA3-AS1, PSMA6, PSMB1, PSMB10,
PSMB3, PSMB6, PSMB7, PSMB9, PSMC1, PSMC2, PSMC3, PSMC6, PSMD3, PSMD5, PSMD6, PSMD7, PSMD7-DT, PSMD8, PSME3IP1, PSMF1, PSMG3, PSMG3-AS1, PTBP1, PTCD1, PTCD2, PTCD3, PTEN, PTER, PTGER4,
PTGES3, PTK2B, PTK6, PTMS, PTP4A2, PTPA, PTPN14, PTPN18, PTPN21, PTPN4, PTPRG-AS1, PTPRH, PUM3, PUS10, PXN-AS1, PYM1, PYROXD1, PYROXD2, QNG1, QTRT2, R3HCC1, RAB11A, RAB11FIP1, RAB14, RAB18,
RAB25, RAB26, RAB2B, RAB3D, RAB3GAP1, RAB3GAP2, RAB8B, RABEPK, RABGAP1L, RABGAP1L-DT, RABGGTB, RABL3, RAC1, RAC3, RACGAP1, RAD1, RAD21, RAD23A, RAD23B, RAD50, RAD51C, RAD52, RAD9B, RADIL, RADX,
RAF1, RAG1, RALA, RALGAPB, RALGDS, RANBP2, RANBP6, RAP2A, RAP2B, RAPGEF2, RAPGEF6, RAPGEFL1, RARA, RARG, RARS2, RASAL1, RASAL2, RASAL2-AS1, RASEF, RASGEF1C, RBBP5, RBBP6, RBBP8, RBBP8NL, RBIS,
RBL2, RBM12B, RBM12B-DT, RBM17, RBM20, RBM25, RBM26, RBM26-AS1, RBM27, RBM27-POU4F3, RBM28, RBM34, RBM39, RBM4, RBM45, RBM47, RBM48, RBM4B, RBM8A, RBMS2, RBMX, RBPJ, RBSN, RC3H2, RCAN1,
RCHY1, RDH10-AS1, RDH13, RDX, RECQL, RECQL4, RECQL5, REL, REL-DT, RELT, REPS1, RERE, RESF1, RETSAT, REV1, REX1BD, REXO4, REXO5, RFC1, RFC3, RFC4, RFC5, RFESD, RFFL, RFK,
RFXANK, RGL1, RGL2, RGS17, RGS20, RGS3, RGS5, RHBG, RHEB, RHOB, RHOBTB2, RHOBTB3, RHOC, RHOD, RHOF, RHOH, RHPN2, RIC8B, RIF1, RILP, RINT1, RIOK3, RIOX1, RLF, RLIM,
RMDN3, RMI1, RMND1, RMND5A, RN7SL1, RN7SL2, RN7SL211P, RN7SL3, RN7SL30P, RN7SL346P, RN7SL444P, RN7SL521P, RN7SL688P, RN7SL774P, RN7SL832P, RNA5SP146, RNA5SP160, RNA5SP21, RNA5SP89, RNASE11, RND1, RND3, RNF103, RNF103-CHMP3, RNF114,
RNF115, RNF13, RNF139, RNF139-DT, RNF144B, RNF146, RNF168, RNF185, RNF20, RNF212, RNF216, RNF216P1, RNF217, RNF223, RNF224, RNF225, RNF24, RNF25, RNF38, RNF39, RNF43, RNF44, RNF6, RNF7, RNFT1,
RNFT1-DT, RNFT2, RNGTT, RNPS1, RNU12, RNU2-17P, RNU2-63P, RNU4-1, RNU5A-1, RNU5B-1, RNU5D-1, RNU5E-1, RNU5E-6P, RNU6-1013P, RNU6-1105P, RNU6-1160P, RNU6-197P, RNU6-563P, RNU6-800P, RNU6-813P, RNU6-89P, RNU6-9, RNU6-951P, RNU7-1, RNU7-195P,
RNU7-27P, RNVU1-14, RNVU1-15, RNVU1-18, RNVU1-19, RNVU1-21, RNVU1-22, RNVU1-27, RNVU1-2A, RNVU1-31, RNVU1-6, RNVU1-7, RNY1P14, RO60, ROBO1, RPA2, RPA3, RPAP2, RPGR, RPL10, RPL10A, RPL11, RPL12, RPL13, RPL13A,
RPL17, RPL17-C18orf32, RPL18, RPL22, RPL22L1, RPL23A, RPL23AP79, RPL24, RPL26, RPL26L1, RPL26L1-AS1, RPL26P8, RPL28, RPL29, RPL30, RPL31, RPL32P30, RPL34, RPL34-DT, RPL36, RPL36A, RPL36A-HNRNPH2, RPL36AP21, RPL37, RPL37A,
RPL37A-DT, RPL38, RPL41, RPL5, RPL5P7, RPL7A, RPL7P30, RPL8, RPLP0, RPN2, RPP40, RPPH1, RPRD1A, RPRD1B, RPRD2, RPS11, RPS12, RPS14, RPS15, RPS15A, RPS15AP29, RPS16, RPS17, RPS19, RPS2,
RPS20, RPS20P25, RPS25, RPS27A, RPS29, RPS3, RPS3A, RPS6, RPS6KA5, RPS7, RPS8, RPSA, RPSAP31, RRAGB, RRAGC-DT, RRAS, RRP15, RRS1, RRS1-DT, RSBN1, RSL24D1, RSPO2, RSPRY1, RSRC1, RSRP1,
RTBDN, RTF2, RTN4, RUSF1, RUSF1-DT, RUVBL1, RUVBL2, RWDD1, RYR2, S100A1, S100A10, S100A11, S100A12, S100A13, S100A14, S100A16, S100A2, S100A4, S100A8, S100A9, S100PBP, SAAL1, SAC3D1, SACM1L, SAE1,
SALL4, SAMD11, SAMD4A, SAMD4B, SAMTOR, SAP18, SAPCD2, SAR1A, SAR1B, SARM1, SASS6, SAT1, SAT1-DT, SATB2, SAXO4, SBDS, SBDSP1, SBK2, SCAANT1, SCAF1, SCAF11, SCAI, SCAMP1, SCAMP3, SCAMP4,
SCAND1, SCAP, SCARNA16, SCARNA2, SCAT2, SCFD2, SCGB1D2, SCLT1, SCN2A, SCNN1A, SCP2, SCRIB, SCRN2, SDAD1, SDE2, SDHAP3, SDHD, SDR16C5, SDR42E1, SEC13, SEC14L1, SEC14L2, SEC14L5, SEC1P, SEC22A,
SEC22B, SEC22C, SEC62, SECISBP2, SECISBP2L, SELENBP1, SELENOH, SELENOM, SEM1, SEMA3B, SEMA3C, SEMA3E, SEMA3F, SEMA4A, SEMA4B, SEMA4D, SEMA6A, SENP7, SEPSECS, SEPTIN4-AS1, SEPTIN7P2, SEPTIN9, SERINC4, SERPINA1, SERPINB1,
SERPINF1, SERTAD1, SERTAD3, SERTAD3-AS1, SESN1, SETD1A, SETD5, SETDB1, SEZ6L2, SF3A3, SF3B1, SF3B4, SF3B5, SF3B6, SFI1, SFN, SFR1, SFT2D1, SFT2D3, SFXN5, SGF29, SGK3, SGMS1, SGMS2, SGO1,
SGO2, SGPP1, SGSM2, SH2B1, SH2D6, SH3BGRL, SH3BP2, SH3BP5L, SH3GL1, SH3RF2, SH3TC1, SH3YL1, SHB, SHOC2, SHPRH, SIAH2, SIKE1, SIL1, SIPA1L3, SIRT4, SIRT6, SIVA1, SIX4, SIX5, SKA3,
SKAP2, SKIC2, SKIL, SLAIN2, SLBP, SLC11A2, SLC15A2, SLC15A4, SLC16A10, SLC16A3, SLC16A5, SLC19A1, SLC19A3, SLC1A5, SLC20A1, SLC20A2, SLC24A1, SLC25A25, SLC25A26, SLC25A3, SLC25A32, SLC25A36, SLC25A40, SLC25A43, SLC25A51,
SLC25A53, SLC27A3, SLC27A5, SLC28A2-AS1, SLC29A2, SLC2A1, SLC2A10, SLC33A1, SLC35B1, SLC35D2, SLC35D4, SLC35E1, SLC36A1, SLC37A4, SLC38A1, SLC38A10, SLC38A12, SLC38A6, SLC39A13, SLC39A3, SLC39A8, SLC3A2, SLC44A1, SLC45A4, SLC4A7,
SLC66A3, SLC6A14, SLC6A6, SLC7A6, SLC7A8, SLC8A2, SLC9A1, SLC9A6, SLC9B1, SLCO4C1, SLEAR, SLF1, SLFN12, SLITRK6, SLMAP, SLX4IP, SMAD3, SMAD6, SMARCA5, SMARCAD1, SMARCAD1-DT, SMARCD1, SMARCD2, SMC3, SMCR8,
SMDT1, SMG1, SMG1P3, SMG5, SMG7, SMG7-AS1, SMG8, SMIM12, SMIM14, SMIM14-DT, SMIM15, SMIM26, SMIM30, SMIM31, SMIM7, SMPD4, SMPD4BP, SMYD5, SNAI2, SNAP23, SNAP29, SNAP47, SNAPC5, SNCAIP-AS3, SND1,
SNHG11, SNHG12, SNHG16, SNHG17, SNHG19, SNHG20, SNHG25, SNHG29, SNHG33, SNHG7, SNIP1, SNORA13, SNORA16A, SNORA48, SNORA50C, SNORA57, SNORA78, SNORD101, SNORD104, SNORD118, SNORD12C, SNORD13, SNORD15A, SNORD1C, SNORD2,
SNORD42B, SNORD46, SNORD54, SNORD55, SNORD58B, SNORD60, SNRNP25, SNRNP27, SNRNP48, SNRPA1, SNRPA1-DT, SNRPB, SNRPB2, SNRPC, SNRPD1, SNRPD3, SNRPE, SNRPF, SNRPF-DT, SNRPG, SNTB2, SNTG1, SNX1, SNX12, SNX15,
SNX17, SNX24, SNX30, SNX30-DT, SNX8, SOCS2, SOD2, SON, SOS1, SOX12, SOX2, SOX2-OT, SP3, SPAG1, SPAG17, SPAM1, SPART, SPATA20, SPECC1L, SPECC1L-ADORA2A, SPEF2, SPEG, SPG11, SPHK2, SPIN3,
SPINT1, SPINT1-AS1, SPIRE2, SPNS1, SPOCD1, SPOP, SPOUT1, SPPL2A, SPPL2B, SPRED2, SPRING1, SPRY4, SPRYD7, SPTBN1, SPTLC1, SPTLC2, SPTSSB, SPTY2D1, SQOR, SQSTM1, SRA1, SRBD1, SRC, SRCAP, SREBF1,
SREBF2, SREK1IP1, SRFBP1, SRGAP3, SRI, SRP68, SRP72, SRP72P2, SRP9, SRRM1, SRRT, SRSF1, SRSF10, SRSF11, SRSF3, SRSF5, SRSF7, SS18L2, SSB, SSBP1, SSBP2, SSH3, SSR3, SSR4P1, SSRP1,
SSTR5, SSTR5-AS1, ST3GAL4, STAG1, STAG1-DT, STAG2, STAM2, STAP2, STARD10, STARD4, STARD6, STAT1, STAT2, STAT3, STAT6, STC1, STC2, STEAP4, STEEP1, STK16, STK17A, STK35, STK36, STK38L, STK40,
STMN1, STMN3, STOML1, STON1-GTF2A1L, STON2, STRADA, STRIP1, STRN, STRN4, STX10, STX16, STX16-NPEPL1, STX18, STX18-AS1, STX19, STX3, STXBP2, STXBP3, STYK1, STYXL1, SUB1, SUCLG2, SUCLG2-DT, SUDS3, SUGCT,
SUGT1P3, SULF2, SULT2B1, SULT6B1, SUMF2, SUOX, SUPT4H1, SUPT5H, SURF6, SUSD6, SUV39H1, SVIP, SVOP, SYAP1, SYBU, SYCE2, SYCP2, SYF2, SYNCRIP, SYNE1, SYT1, SYT12, SYT7, SYT8, SYTL1,
SYTL2, SYTL5, SZRD1, TAB3, TACC1, TACC3, TACO1, TACR1-AS1, TAF11, TAF12, TAF13, TAF15, TAF1A, TAF1A-AS1, TAF1B, TAF1C, TAF1D, TAF2, TAF3, TAF7, TAF8, TAF9B, TAFA2, TAFA4, TAFAZZIN,
TAL2, TAMM41, TANC1, TANK, TAOK1, TAOK3, TARS1, TARS2, TAS1R1, TASOR, TASOR2, TAT, TATDN1, TATDN3, TAX1BP1, TAX1BP1-AS1, TAX1BP3, TBC1D10A, TBC1D12, TBC1D15, TBC1D16, TBC1D19, TBC1D2, TBC1D22A, TBC1D23,
TBC1D8B, TBC1D9, TBCC, TBCD, TBKBP1, TBL1X, TBL1XR1, TBP, TBPL1, TBX2, TCAF1, TCEANC, TCERG1, TCF12, TCF25, TCF7L2, TCHHL1, TCHP, TCIRG1, TCN1, TCTN3, TDG, TDH-AS1, TDP1, TEAD1,
TEAD2, TECPR1, TEDC1, TEFM, Telomerase-vert, TENT2, TERC, TERF1, TERF2, TESMIN, TEX14, TEX2, TEX9, TFAP2A, TFAP2C, TFAP4, TFDP2, TFE3, TFF1, TFRC, TGFB1, TGFB3, TGFBI, TGIF1, TGS1,
THADA, THAP1, THAP6, THAP7, THAP7-AS1, THEM6, THG1L, THOC1, THOC2, THOC5, THSD4, THTPA, THUMPD1, THUMPD3, THUMPD3-AS1, TIAF1, TIGD7, TIMM29, TIMM50, TIMM8B, TINAGL1, TIPARP, TIPIN, TIPRL, TJAP1,
TJP1, TJP2, TJP3, TKFC, TLCD1, TLCD3B, TLE3, TLE5, TLK2, TLNRD1, TM2D1, TM2D3, TM4SF19, TM4SF4, TM7SF2, TM9SF2, TMA16, TMBIM1, TMC1, TMC4, TMC7, TMC8, TMCC1, TMCO1, TMED2,
TMED3, TMED7, TMED7-TICAM2, TMEM101, TMEM102, TMEM11, TMEM11-DT, TMEM120A, TMEM126B, TMEM128, TMEM129, TMEM131, TMEM132A, TMEM134, TMEM144, TMEM14A, TMEM14B, TMEM14B-DT, TMEM14C, TMEM154, TMEM161B, TMEM161B-DT, TMEM167B, TMEM167B-DT, TMEM170A,
TMEM177, TMEM179B, TMEM18, TMEM181, TMEM184A, TMEM184B, TMEM184C, TMEM190, TMEM191A, TMEM198, TMEM198B, TMEM205, TMEM209, TMEM223, TMEM234, TMEM238L, TMEM242, TMEM248, TMEM253, TMEM256, TMEM260, TMEM265, TMEM38A, TMEM39A, TMEM41A,
TMEM63C, TMEM68, TMEM69, TMEM79, TMEM91, TMEM94, TMEM97, TMF1, TMPO, TMPRSS11E, TMPRSS11F, TMPRSS13, TMPRSS4, TMPRSS6, TMSB4X, TMTC2, TNFAIP3, TNFRSF10B, TNFRSF1A, TNFRSF21, TNPO1, TNPO2, TNRC18, TNRC6B, TOB1,
TOB1-AS1, TOB2, TOMM22, TOMM40, TOMM5, TOMM6, TOP3A, TOP3B, TOR1A, TOR1AIP1, TOR3A, TOX4, TPBG, TPCN2, TPD52, TPD52L1, TPD52L2, TPI1P2, TPK1, TPM3, TPRA1, TPRG1, TPRKB, TPRN, TPT1,
TRA2B, TRADD, TRAF4, TRAF6, TRAF7, TRAPPC12, TRAPPC13, TRAPPC2, TRAPPC2B, TRAPPC2L, TRAPPC4, TRAPPC6B, TRAPPC8, TRAPPC9, TRAV12-2, TRAV30, TRAV35, TRCR1, TRDMT1, TRERF1, TREX1, TRIAP1, TRIB1, TRIB3, TRIM23,
TRIM25, TRIM27, TRIM29, TRIM33, TRIM35, TRIM37, TRIM41, TRIM46, TRIM47, TRIM56, TRIM62, TRIP12, TRIP4, TRIR, TRMT1, TRMT10C, TRMT112, TRMT13, TRMT44, TRMT5, TRMT61B, TRMT9B, TRNAU1AP, TROAP, TRPM4,
TRPV2, TRPV3, TSC1, TSC22D1, TSC22D3, TSC22D4, TSEN34, TSEN54, TSFM, TSG101, TSHZ1, TSLIG3B, TSN, TSPAN13, TSPAN6, TSPAN9, TSPYL5, TSR1, TSSC4, TSSK3, TSSK6, TSTD1, TSTD2, TTC13, TTC14,
TTC14-DT, TTC21B, TTC23L, TTC23L-AS1, TTC27, TTC32, TTC33, TTC36, TTC39A, TTC39A-AS1, TTC41P, TTC5, TTC6, TTI2, TTK, TTL, TTLL5, TUBA1A, TUBA1C, TUBAP10, TUBB4B, TUFT1, TUSC1, TUT1, TVP23B,
TXNIP, TXNL1, TXNRD1, TYSND1, TYW1, TYW3, TYW5, U2AF2, U2SURP, U2SURP-AS1, UBA1, UBA2, UBA52, UBA6, UBA6-DT, UBALD2, UBB, UBC, UBE2A, UBE2C, UBE2D2, UBE2D3, UBE2I, UBE2I-AS1, UBE2Q1,
UBE2R2, UBE2S, UBE2Z, UBE3B, UBE3D, UBE4A, UBL4A, UBL5, UBLCP1, UBOX5, UBP1, UBQLN4, UBR2, UBR5, UBXN1, UBXN4, UCHL5, UCKL1, UCP2, UEVLD, UFL1, UFM1, UFSP1, UGDH, UGGT1,
UGP2, UGT1A6, UGT2B15, UHMK1, UHRF2, UIMC1, ULBP1, ULBP3, ULK4, UMAD1, UMODL1, UMPS, UNC13D, UNC45A, UNKL, UPF3B, UPK2, UPP2, UQCC3, UQCC4, UQCC6, UQCR10, UQCRC2, UQCRH, UQCRQ,
URB1, UROD, USO1, USP1, USP15, USP30, USP36, USP39, USP4, USP43, USP53, USP54, USP9X, USPL1, UTP14A, UTP18, UTP3, UTP6, UTRN, UVSSA, UXT-AS1, VAC14, VAMP1, VAMP2, VAMP7,
VAMP8, VARS2, VASP, VAV3, VAX2, VCPKMT, VEPH1, VEZF1, VGF, VILL, VIP, VIRMA, VIRMA-DT, VIT, VKORC1, VMA12, VMP1, VNN3P, VPS11, VPS13C, VPS18, VPS28, VPS29, VPS33A, VPS33B,
VPS33B-DT, VPS35L, VPS37C, VPS41, VPS45, VPS4B, VPS50, VPS51, VPS53, VPS72, VRK1, VRK2, VRTN, VSIG10, VTA1, VTRNA1-1, VTRNA1-2, VTRNA1-3, VWA7, WASHC2A, WASHC5, WBP1, WBP4, WDFY2, WDPCP,
WDR11, WDR11-DT, WDR13, WDR19, WDR31, WDR36, WDR37, WDR41, WDR43, WDR44, WDR45, WDR48, WDR6, WDR70, WDR73, WDR74, WDR77, WDR87, WDR90, WEE2-AS1, WFDC13, WIPI1, WNT2B, WRAP73, WSB2,
WTAP, WWC1, WWOX, WWP1, XKR9, XKRX, XPC, XPNPEP1, XPO1, XRCC5, XRN2, XTBD1, YARS1, YBEY, YDJC, YES1, YIF1B, YIPF2, YJU2B, YKT6, YLPM1, YME1L1, YOD1, YTHDC1, YTHDF2,
YWHAB, YWHAQ, YWHAZ, Y_RNA, Z82244.2, Z93241.1, Z93930.2, Z93930.3, Z99774.1, ZBED11, ZBED8L, ZBTB10, ZBTB11, ZBTB12, ZBTB14, ZBTB20, ZBTB21, ZBTB22, ZBTB26, ZBTB35, ZBTB38, ZBTB4, ZBTB40, ZBTB42, ZBTB43,
ZBTB45, ZBTB6, ZC3H10, ZC3H12A, ZC3H15, ZC3H4, ZC3H6, ZC3H7A, ZC3HC1, ZCCHC4, ZCRB1, ZDHHC1, ZER1, ZFAND1, ZFAND3, ZFAND3-DT, ZFAND6, ZFAS1, ZFHX2, ZFHX3, ZFP14, ZFP3, ZFP3-DT, ZFP36L1, ZFP62,
ZFP91, ZFPL1, ZFYVE16, ZFYVE26, ZGRF1, ZHX3, ZKSCAN1, ZKSCAN4, ZKSCAN5, ZMAT2, ZMAT5, ZMIZ1, ZMIZ1-AS1, ZMPSTE24, ZMYM2, ZMYM6, ZMYND8, ZNF101, ZNF107, ZNF112, ZNF121, ZNF134, ZNF136, ZNF141, ZNF143,
ZNF143-AS1, ZNF16, ZNF160, ZNF165, ZNF17, ZNF174, ZNF180, ZNF185, ZNF189, ZNF19, ZNF200, ZNF205, ZNF212, ZNF213-AS1, ZNF217, ZNF219, ZNF221, ZNF223, ZNF226, ZNF227, ZNF230, ZNF230-DT, ZNF232, ZNF232-AS1, ZNF233,
ZNF235, ZNF239, ZNF248, ZNF251, ZNF252P, ZNF254, ZNF256, ZNF263, ZNF268, ZNF271P, ZNF280A, ZNF280C, ZNF280D, ZNF281, ZNF286A, ZNF286B, ZNF292, ZNF3, ZNF304, ZNF318, ZNF322, ZNF329, ZNF331, ZNF335, ZNF337,
ZNF337-AS1, ZNF34, ZNF350, ZNF354B, ZNF354C, ZNF384, ZNF391, ZNF394, ZNF395, ZNF397, ZNF398, ZNF408, ZNF410, ZNF416, ZNF418, ZNF425, ZNF429, ZNF430, ZNF431, ZNF432, ZNF433, ZNF433-AS1, ZNF440, ZNF442, ZNF444,
ZNF449, ZNF460, ZNF460-AS1, ZNF461, ZNF484, ZNF490, ZNF493, ZNF518A, ZNF521, ZNF529, ZNF529-AS1, ZNF547, ZNF549, ZNF551, ZNF554, ZNF562, ZNF563, ZNF569, ZNF570, ZNF572, ZNF579, ZNF580, ZNF581, ZNF585B, ZNF586,
ZNF592, ZNF594, ZNF594-DT, ZNF599, ZNF600, ZNF607, ZNF609, ZNF610, ZNF616, ZNF622, ZNF625, ZNF629, ZNF646, ZNF66, ZNF668, ZNF669, ZNF670, ZNF670-ZNF695, ZNF675, ZNF680, ZNF682, ZNF687, ZNF697, ZNF700, ZNF701,
ZNF703, ZNF708, ZNF714, ZNF721, ZNF724, ZNF726, ZNF736, ZNF737, ZNF740, ZNF747, ZNF747-DT, ZNF750, ZNF75A, ZNF75D, ZNF76, ZNF764, ZNF766, ZNF767P, ZNF778, ZNF778-DT, ZNF785, ZNF786, ZNF787, ZNF790-AS1, ZNF791,
ZNF799, ZNF8, ZNF8-DT, ZNF8-ERVK3-1, ZNF816, ZNF816-ZNF321P, ZNF818P, ZNF823, ZNF833P, ZNF836, ZNF839, ZNF841, ZNF843, ZNF845, ZNF85, ZNF860, ZNF875, ZNF879, ZNF91, ZNFX1, ZNG1E, ZNHIT2, ZNHIT3, ZNHIT6, ZNRD2,
ZNRF1, ZRANB2, ZRANB2-DT, ZSCAN16, ZSCAN16-AS1, ZSCAN21, ZSCAN30, ZSCAN32, ZSCAN5A, ZSCAN5A-AS1, ZSCAN9, ZWINT, ZZZ3
